inositol-polyphosphate 5-phosphatase activity
Rattus norvegicus, Gene Ontology annotations

Catalysis of the reactions: D-myo-inositol 1,4,5-trisphosphate + H2O = myo-inositol 1,4-bisphosphate + phosphate, and 1D-myo-inositol 1,3,4,5-tetrakisphosphate + H2O = 1D-myo-inositol 1,3,4-trisphosphate + phosphate.

Identifier: GO:0004445
Parent terms: is a inositol trisphosphate phosphatase activity
Child terms with annotated genes: inositol-1,4,5-trisphosphate 5-phosphatase activity (9); inositol-1,3,4,5-tetrakisphosphate 5-phosphatase activity (7)
Aspect: molecular function
Evidence codes: IBA biological aspect of ancestor; IDA direct assay; IEA electronic annotation; ISO sequence orthology

Genes annotated directly (8):
- Inppl1 (inositol polyphosphate phosphatase-like 1): enables, IDA PMID:10381377; IDA PMID:12933696; IBA
- Inpp5j (inositol polyphosphate-5-phosphatase J): enables, IDA PMID:10593988; IEA
- Inpp5e (inositol polyphosphate-5-phosphatase E): enables, IDA PMID:10405344; IEA
- Inpp5d (inositol polyphosphate-5-phosphatase D): enables, IEA; ISO
- Inpp5k (inositol polyphosphate-5-phosphatase K): enables, IEA
- Ocrl (OCRL, inositol polyphosphate-5-phosphatase): enables, IEA
- Inpp5a (inositol polyphosphate-5-phosphatase A): enables, IDA PMID:8626616; IEA; IBA; ISO
- Inpp5b (inositol polyphosphate-5-phosphatase B): enables, IEA

Further genes annotated to more specific terms (2):
Synj2, Synj1
